Organism: Homo sapiens
Source: MSigDB 2026.2.Hs, GO biological process

Members (54):
ANXA1, AP3B1, ASCL2, BATF, BRD2, BRD4, CBFB, CCL19, CD69, CD80, CD86, EP300, FOXP3, GPR65, HLA-DRA, HLA-DRB1, HMGB1, IL12B, IL12RB1, IL18, IL2, IL23A, IL23R, IL27, IRF4,
JAK3, JUNB, KCNK18, KLHL25, LGALS1, LOXL3, MALT1, MIR21, NCKAP1L, NFKBID, NFKBIZ, NLRP3, OPA1, PRKCZ, RARA, RC3H1, RC3H2, RUNX1, RUNX3, SH3RF1, SMAD7, SOCS1, SOCS5, STAT5A, TBX21,
TNFSF18, TNFSF4, ZBTB7B, ZC3H12A

Set: GOBP_REGULATION_OF_CD4_POSITIVE_ALPHA_BETA_T_CELL_DIFFERENTIATION
regulation of CD4-positive, alpha-beta T cell differentiation
Exact source: GO:0043370
